Organism: Homo sapiens
Source: Enrichr library PFOCR Pathways 2023
Set type: genes read from a pathway figure of a published paper
Resource: https://pfocr.wikipathways.org/

Genes (81):
- CD81 (CD81 molecule)
- CD72 (CD72 molecule)
- RAC3 (Rac family small GTPase 3)
- PPP3CB (protein phosphatase 3 catalytic subunit beta)
- PIRA12
- LILRB5 (leukocyte immunoglobulin like receptor B5)
- MALT1 (MALT1 paracaspase)
- PIK3CB (phosphatidylinositol-4,5-bisphosphate 3-kinase catalytic subunit beta)
- LILRB4A
- NFATC3 (nuclear factor of activated T cells 3)
- PIRA6
- CD79A (CD79a molecule)
- PPP3R1 (protein phosphatase 3 regulatory subunit B, alpha)
- BTK (Bruton tyrosine kinase)
- FOS (Fos proto-oncogene, AP-1 transcription factor subunit)
- PRKCB (protein kinase C beta)
- LILRA6 (leukocyte immunoglobulin like receptor A6)
- PIRA13
- IKBKG (inhibitor of nuclear factor kappa B kinase regulatory subunit gamma)
- PPP3R2 (protein phosphatase 3 regulatory subunit B, beta)
- PLCG2 (phospholipase C gamma 2)
- AKT3 (AKT serine/threonine kinase 3)
- GSK3B (glycogen synthase kinase 3 beta)
- GRB2 (growth factor receptor bound protein 2)
- PIK3CA (phosphatidylinositol-4,5-bisphosphate 3-kinase catalytic subunit alpha)
- CHUK (component of inhibitor of nuclear factor kappa B kinase complex)
- VAV2 (vav guanine nucleotide exchange factor 2)
- LILRB4 (leukocyte immunoglobulin like receptor B4)
- CR2 (complement C3d receptor 2)
- LILRB1 (leukocyte immunoglobulin like receptor B1)
- JUN (Jun proto-oncogene, AP-1 transcription factor subunit)
- LILRA2 (leukocyte immunoglobulin like receptor A2)
- PIK3R2 (phosphoinositide-3-kinase regulatory subunit 2)
- SOS2 (SOS Ras/Rho guanine nucleotide exchange factor 2)
- VAV3 (vav guanine nucleotide exchange factor 3)
- HRAS (HRas proto-oncogene, GTPase)
- LYN (LYN proto-oncogene, Src family tyrosine kinase)
- AKT2 (AKT serine/threonine kinase 2)
- LILRA4 (leukocyte immunoglobulin like receptor A4)
- SYK (spleen associated tyrosine kinase)
- NFKBIB (NFKB inhibitor beta)
- CARD11 (caspase recruitment domain family member 11)
- NFKBIA (NFKB inhibitor alpha)
- NPAT (nuclear protein, coactivator of histone transcription)
- RAF1 (Raf-1 proto-oncogene, serine/threonine kinase)
- RAC2 (Rac family small GTPase 2)
- RAC1 (Rac family small GTPase 1)
- IKBKB (inhibitor of nuclear factor kappa B kinase subunit beta)
- NFKBIE (NFKB inhibitor epsilon)
- IFITM1 (interferon induced transmembrane protein 1)
- NRAS (NRAS proto-oncogene, GTPase)
- DAPP1 (dual adaptor of phosphotyrosine and 3-phosphoinositides 1)
- MAP2K1 (mitogen-activated protein kinase kinase 1)
- PPP3CC (protein phosphatase 3 catalytic subunit gamma)
- MAP2K2 (mitogen-activated protein kinase kinase 2)
- PIRA2
- NFATC2 (nuclear factor of activated T cells 2)
- PIRA1
- PIK3CD (phosphatidylinositol-4,5-bisphosphate 3-kinase catalytic subunit delta)
- RASGRP3 (RAS guanyl releasing protein 3)
- AKT1 (AKT serine/threonine kinase 1)
- INPP5D (inositol polyphosphate-5-phosphatase D)
- CD79B (CD79b molecule)
- LILRB2 (leukocyte immunoglobulin like receptor B2)
- CD22 (CD22 molecule)
- INPPL1 (inositol polyphosphate phosphatase like 1)
- PIK3R3 (phosphoinositide-3-kinase regulatory subunit 3)
- NFATC1 (nuclear factor of activated T cells 1)
- LILRA1 (leukocyte immunoglobulin like receptor A1)
- PIRB
- PIK3R1 (phosphoinositide-3-kinase regulatory subunit 1)
- FCGR2B (Fc gamma receptor IIb)
- NFKB1 (nuclear factor kappa B subunit 1)
- BCL10 (BCL10 immune signaling adaptor)
- LILRB3 (leukocyte immunoglobulin like receptor B3)
- RELA (RELA proto-oncogene, NF-kB subunit)
- KRAS (KRas proto-oncogene, GTPase)
- CD19 (CD19 molecule)
- BLNK (B cell linker)
- LILRB4B
- SOS1 (SOS Ras/Rac guanine nucleotide exchange factor 1)

Set: PMC7310461 F5
Study: PMC7310461
